Compounds and their targets, DrugCentral
Organism: Human immunodeficiency virus

amprenavir: Protease (HIV-1 protease; pKi 10.52; unclassified)
amprenavir: Protease (HIV-1 protease; pKi 9.82; unclassified)
atazanavir: Protease (HIV-1 protease; pKi 10.12; unclassified)
atazanavir: Protease (HIV-1 protease; pKi 10.27; unclassified)
darunavir: Protease (HIV-1 protease; pKi 10.82; unclassified)
darunavir: Protease (HIV-1 protease; pKi 10.96; unclassified)
enfuvirtide: Transmembrane glycoprotein gp41 (env; inhibitor; mechanism of action; membrane other)
indinavir: Protease (HIV-1 protease; pKi 9.06; unclassified)
indinavir: Protease (HIV-1 protease; pKi 9.42; unclassified)
lopinavir: Protease (HIV-1 protease; pKi 10.54; unclassified)
lopinavir: Protease (HIV-1 protease; pKi 10.59; unclassified)
nelfinavir: Protease (HIV-1 protease; pKi 8.49; unclassified)
nelfinavir: Protease (HIV-1 protease; pKi 8.68; unclassified)
saquinavir: Protease (HIV-1 protease; pKi 8.54; unclassified)
saquinavir: Protease (HIV-1 protease; pKi 9.66; unclassified)
